# abnormal stratum corneum lipid matrix formation

Organism: Mus musculus (genes given as human orthologs)
Source: Harmonizome dataset MPO Gene-Phenotype Associations
Set type: phenotype
Association: gene-phenotype associations from phenotyping studies of knockout mice
Measurement: association by various assays depending on phenotype

altered lipid composition or intercellular lipid matrix assembly in the stratum corneum, usually resulting in loss of epidermal barrier function; normally, the intercorneocyte lipid matrix consists of a complex lipid mixture of ceramides, cholesterol and long-chain saturated fatty acids that self-assembles into an ordered multilayer structure known as lipid lamellae (Mammalian Phenotype Ontology, MP_0009596)

Genes (3):
- CERS3 (ceramide synthase 3)
- PPARD (peroxisome proliferator activated receptor delta)
- ST14 (ST14 transmembrane serine protease matriptase)

Link: http://www.informatics.jax.org/searches/Phat.cgi?id=MP:0009596
